# negative regulation of protein deubiquitination

Organism: Macaca mulatta
Source: Gene Ontology annotations
Aspect: biological process
Evidence codes: IEA electronic annotation

Any process that decreases the frequency, rate or extent of protein deubiquitination. Protein deubiquitination is the removal of one or more ubiquitin groups from a protein.

Genes annotated directly (1):
- TRIM21 (tripartite motif containing 21): involved in, IEA

Further genes annotated to more specific terms (2):
- PARK7 (Parkinsonism associated deglycase)
- UBXN1 (UBX domain protein 1)

Identifier: GO:0090086
Parent terms: is a regulation of protein deubiquitination; is a negative regulation of protein modification by small protein conjugation or removal
Regulates: negatively regulates protein deubiquitination
Child terms with annotated genes: negative regulation of protein K48-linked deubiquitination (2)
